Organism: Caenorhabditis elegans
Source: Gene Ontology annotations
Aspect: biological process
Evidence codes: IBA biological aspect of ancestor; IEA electronic annotation; IMP mutant phenotype; ISS sequence or structural similarity

Genes annotated directly (8):
- ykt-6 (synaptobrevin family protein): involved in, ISS PMID:9211930
- trpp-1 (Trafficking protein particle complex subunit): involved in, IBA; IEA
- tfg-1 (Protein tfg-1): involved in, IMP PMID:21478858; IEA; IBA
- trpp-4 (Trafficking protein particle complex subunit): involved in, IBA; IEA
- gon-1 (A disintegrin and metalloproteinase with thrombospondin motifs gon-1;Peptidase M12B domain-containing protein): involved in, IMP PMID:22419820
- sec-16A.1 (Protein transport protein sec-16A.1): involved in, IMP PMID:21478858; IBA
- calf-1 (CAlcium channel Localization Factor): involved in, IMP PMID:19718034
- sel-9 (Suppressor/enhancer of lin-12 protein 9): involved in, IMP PMID:10366590; IBA

Genes annotated directly: involved in, IBA (28):
- C26C6.9 (GOLD domain-containing protein)
- cni-1 (Protein cornichon homolog 1)
- cogc-3 (Conserved oligomeric Golgi complex subunit 3;Conserved oligomeric Golgi complex subunit 3 C-terminal domain-containing protein)
- copb-1 (Coatomer subunit beta)
- copd-1 (putative coatomer subunit delta)
- czw-1 (Centromere/kinetochore protein zw10 homolog)
- ile-1 (L-type lectin-like domain-containing protein)
- ile-2 (L-type lectin-like domain-containing protein)
- M57.2 (Geranylgeranyl transferase type-2 subunit alpha;Protein geranylgeranyltransferase type II)
- sar-1 (Small COPII coat GTPase SAR1)
- sec-12 (WD_REPEATS_REGION domain-containing protein)
- sec-16A.2 (Protein transport protein sec16)
- sly-1 (Sec1 family domain-containing protein 1)
- sql-1 (GRIP domain-containing protein)
- syx-5 (Putative syntaxin-5)
- tbc-20 (Rab-GAP TBC domain-containing protein)
- tmed-1 (GOLD domain-containing protein)
- tmed-10 (GOLD domain-containing protein)
- tmed-12 (GOLD domain-containing protein)
- tmed-13 (GOLD domain-containing protein)
- tmed-3 (GOLD domain-containing protein)
- tmed-4 (GOLD domain-containing protein)
- trpp-3 (Trafficking protein particle complex subunit 3 homolog)
- trpp-5 (Trafficking protein particle complex subunit 5)
- trpp-6 (Trafficking protein particle complex subunit 6B)
- uso-1 (Uso1_p115_head domain-containing protein)
- W09G3.8 (Immediate early response 3-interacting protein 1)
- Y66D12A.8 (STING ER exit protein)

Genes annotated directly: involved in, IEA (11):
- copa-1 (Coatomer subunit alpha)
- eas-1 (putative Golgi transport protein 1)
- gos-28 (Golgi SNAP receptor complex member 1)
- sec-23 (Protein transport protein SEC23)
- sec-24.1 (Protein transport protein Sec24C)
- sec-24.2 (uncharacterized protein)
- sec-31 (WD_REPEATS_REGION domain-containing protein)
- sedl-1 (putative trafficking protein particle complex subunit 2)
- T10F2.5 (Trafficking protein particle complex subunit 2-like protein)
- W02D9.2 (Protein YIPF)
- Y54G2A.18 (Endoplasmic reticulum transmembrane protein)

Genes annotated directly: involved in, IEA; IBA (5):
- F32D8.14 (Protein YIPF)
- sec-22 (Vesicle-trafficking protein SEC22b)
- Y60A3A.19 (Protein YIPF)
- Y71A12B.10 (PB1 domain-containing protein)
- yif-1 (Protein YIF1)

Further genes annotated to more specific terms (1):
npp-20

GO term: endoplasmic reticulum to Golgi vesicle-mediated transport
The directed movement of substances from the endoplasmic reticulum (ER) to the Golgi, mediated by COP II vesicles. Small COP II coated vesicles form from the ER and then fuse directly with the cis-Golgi. Larger structures are transported along microtubules to the cis-Golgi.
Identifier: GO:0006888
Synonyms: anterograde (ER to Golgi) transport; anterograde transport, endoplasmic reticulum to Golgi; anterograde transport, ER to Golgi; anterograde vesicle-mediated transport, endoplasmic reticulum to Golgi; anterograde vesicle-mediated transport, ER to Golgi; endoplasmic reticulum to Golgi transport
Parent terms: is a intracellular transport; is a Golgi vesicle transport
Child terms with annotated genes: COPII-coated vesicle budding (7)
